GO term: negative regulation of megakaryocyte differentiation
Species: Gallus gallus
Database: Gene Ontology annotations
Description: Any process that stops, prevents, or reduces the frequency, rate or extent of megakaryocyte differentiation.
Identifier: GO:0045653
Synonyms: down regulation of megakaryocyte differentiation; down-regulation of megakaryocyte differentiation; downregulation of megakaryocyte differentiation
Parent terms: is a negative regulation of myeloid cell differentiation; is a regulation of megakaryocyte differentiation
Regulates: negatively regulates megakaryocyte differentiation
Aspect: biological process
Evidence codes: IEA electronic annotation

Genes annotated directly (1):
- MYB (MYB proto-oncogene, transcription factor): involved in, IEA
